Limb myoclonus
Homo sapiens, Human Phenotype Ontology gene annotations

Identifier: HP:0045084
Synonyms: Myoclonus of limbs
Parent terms: is a Myoclonus

Genes with this phenotype in their diseases (26):
- ABCD1 (ATP binding cassette subfamily D member 1): X-linked cerebral adrenoleukodystrophy (ORPHA:139396, occasional)
- ASAH1 (N-acylsphingosine amidohydrolase 1): Spinal muscular atrophy-progressive myoclonic epilepsy syndrome (ORPHA:2590, occasional)
- CACNA1H (calcium voltage-gated channel subunit alpha1 H): Childhood absence epilepsy (ORPHA:64280, very rare)
- CDKL5 (cyclin dependent kinase like 5): Atypical Rett syndrome (ORPHA:3095, frequent)
- DRD2 (dopamine receptor D2): Myoclonus-dystonia syndrome (ORPHA:36899, very frequent)
- GABBR2 (gamma-aminobutyric acid type B receptor subunit 2): Atypical Rett syndrome (ORPHA:3095, frequent)
- GABRA1 (gamma-aminobutyric acid type A receptor subunit alpha1): Childhood absence epilepsy (ORPHA:64280, very rare)
- GABRB3 (gamma-aminobutyric acid type A receptor subunit beta3): Childhood absence epilepsy (ORPHA:64280, very rare)
- GABRG2 (gamma-aminobutyric acid type A receptor subunit gamma2): Childhood absence epilepsy (ORPHA:64280, very rare)
- JRK (Jrk helix-turn-helix protein): Childhood absence epilepsy (ORPHA:64280, very rare)
- KCNQ2 (potassium voltage-gated channel subfamily Q member 2): Self-limited neonatal epilepsy (ORPHA:1949, frequent); Self-limited infantile epilepsy (ORPHA:306, occasional)
- KCNQ3 (potassium voltage-gated channel subfamily Q member 3): Self-limited neonatal epilepsy (ORPHA:1949, frequent); Self-limited infantile epilepsy (ORPHA:306, occasional)
- KCTD17 (potassium channel tetramerization domain containing 17): Myoclonus-dystonia syndrome (ORPHA:36899, very frequent)
- KCTD7 (potassium channel tetramerization domain containing 7): Progressive myoclonic epilepsy type 3 (ORPHA:263516, occasional)
- MAPT (microtubule associated protein tau): Progressive supranuclear palsy-corticobasal syndrome (ORPHA:240103, frequent)
- MECP2 (methyl-CpG binding protein 2): Atypical Rett syndrome (ORPHA:3095, frequent)
- NOP56 (NOP56 ribonucleoprotein): Spinocerebellar ataxia type 36 (ORPHA:276198, very rare)
- NTNG1 (netrin G1): Atypical Rett syndrome (ORPHA:3095, frequent)
- PRDX3 (peroxiredoxin 3): spinocerebellar ataxia, autosomal recessive 32 (OMIM:619862, 1/5)
- PRNP (prion protein (Kanno blood group)): Gerstmann-Straussler-Scheinker syndrome (ORPHA:356, occasional)
- PRRT2 (proline rich transmembrane protein 2): Self-limited infantile epilepsy (ORPHA:306, occasional)
- SCN2A (sodium voltage-gated channel alpha subunit 2): Self-limited infantile epilepsy (ORPHA:306, occasional)
- SCN8A (sodium voltage-gated channel alpha subunit 8): myoclonus, familial, 2 (OMIM:618364, 5/5); Self-limited infantile epilepsy (ORPHA:306, occasional)
- SGCE (sarcoglycan epsilon): Myoclonus-dystonia syndrome (ORPHA:36899, very frequent); myoclonic dystonia 11 (OMIM:159900, 4/4)
- SMC1A (structural maintenance of chromosomes 1A): Atypical Rett syndrome (ORPHA:3095, frequent)
- TOR1A (torsin family 1 member A): Myoclonus-dystonia syndrome (ORPHA:36899, very frequent)
